Organism: Homo sapiens
Source: KEA3, PIPs library
Content: binding partners predicted by PIPs

Interacting proteins (8):
ATR, CDC25A, CDC25C, CDC6, CSNK2A1, FZR1, TRA2B, TYK2

Kinase: PRPF4B (pre-mRNA processing factor kinase PRP4K)
